Relations of Homo sapiens CDK18 in MSigDB transcription factor motif sets, through Pathway Commons

CDK18 has its expression controlled by REPIN1; TCF3; VDR; ZIC1; ZNF384.